LINC02697
Homo sapiens, Enrichr library lncHUB lncRNA Co-Expression

Set type: genes whose expression correlates most with the named gene across public RNA-seq samples
Resource: https://amp.pharm.mssm.edu/lnchub/

Genes (100):
- SHE (Src homology 2 domain containing E)
- HHEX (hematopoietically expressed homeobox)
- ESAM (endothelial cell adhesion molecule)
- PDE8B (phosphodiesterase 8B)
- LPCAT2 (lysophosphatidylcholine acyltransferase 2)
- ENTPD1 (ectonucleoside triphosphate diphosphohydrolase 1)
- REEP5 (receptor accessory protein 5)
- SLC26A4 (solute carrier family 26 member 4)
- SYT14 (synaptotagmin 14)
- APLP2 (amyloid beta precursor like protein 2)
- CTNNAL1 (catenin alpha like 1)
- INPP5J (inositol polyphosphate-5-phosphatase J)
- S100A13 (S100 calcium binding protein A13)
- KCNJ16 (potassium inwardly rectifying channel subfamily J member 16)
- ITGA9 (integrin subunit alpha 9)
- DMRT3 (doublesex and mab-3 related transcription factor 3)
- TCERG1L (transcription elongation regulator 1 like)
- KCNJ15 (potassium inwardly rectifying channel subfamily J member 15)
- APMAP (adipocyte plasma membrane associated protein)
- PLPP3 (phospholipid phosphatase 3)
- SNX1 (sorting nexin 1)
- CLIC2 (CLIC family member 2)
- DRC11 (dynein regulatory complex subunit 11)
- ECRG4 (ECRG4 augurin precursor)
- FOXE1 (forkhead box E1)
- MGAT4C (MGAT4 family member C)
- CRYGN (crystallin gamma N)
- SPMIP8 (sperm microtubule inner protein 8)
- AFAP1L2 (actin filament associated protein 1 like 2)
- AFF1 (ALF transcription elongation factor 1)
- GAL3ST3 (galactose-3-O-sulfotransferase 3)
- SH3BGRL2 (SH3 domain binding glutamate rich protein like 2)
- NKX2-1 (NK2 homeobox 1)
- TPO (thyroid peroxidase)
- SNTA1 (syntrophin alpha 1)
- RIOX2 (ribosomal oxygenase 2)
- CCDC187 (coiled-coil domain containing 187)
- ST6GAL2 (ST6 beta-galactoside alpha-2,6-sialyltransferase 2)
- ZBED2 (zinc finger BED-type containing 2)
- TXNL1 (thioredoxin like 1)
- LIPG (lipase G, endothelial type)
- LCN12 (lipocalin 12)
- NPM2 (nucleophosmin/nucleoplasmin 2)
- ZNF319 (zinc finger protein 319)
- DUOXA1 (dual oxidase maturation factor 1)
- TMT1A (thiol methyltransferase 1A)
- RSPH6A (radial spoke head 6 homolog A)
- STX12 (syntaxin 12)
- SARS1 (seryl-tRNA synthetase 1)
- NPC2 (NPC intracellular cholesterol transporter 2)
- CPQ (carboxypeptidase Q)
- TCTN3 (tectonic family member 3)
- ARMCX2 (armadillo repeat containing X-linked 2)
- WDR86 (WD repeat domain 86)
- ATOH8 (atonal bHLH transcription factor 8)
- C16orf46 (chromosome 16 open reading frame 46)
- SNX5 (sorting nexin 5)
- CTSB (cathepsin B)
- DCSTAMP (dendrocyte expressed seven transmembrane protein)
- ERFE (erythroferrone)
- SLC30A2 (solute carrier family 30 member 2)
- NPNT (nephronectin)
- ADIG (adipogenin)
- CYRIA (CYFIP related Rac1 interactor A)
- DAPK2 (death associated protein kinase 2)
- CRYBG3 (crystallin beta-gamma domain containing 3)
- C16orf89 (chromosome 16 open reading frame 89)
- MUC15 (mucin 15, cell surface associated)
- VEGFC (vascular endothelial growth factor C)
- HIRA (histone cell cycle regulator)
- SLC25A29 (solute carrier family 25 member 29)
- DIO2 (iodothyronine deiodinase 2)
- CPVL (carboxypeptidase vitellogenic like)
- TSHR (thyroid stimulating hormone receptor)
- TG (thyroglobulin)
- S100A5 (S100 calcium binding protein A5)
- SLC17A5 (solute carrier family 17 member 5)
- RNF187 (ring finger protein 187)
- SPRING1 (SREBF pathway regulator in golgi 1)
- SERGEF (secretion regulating guanine nucleotide exchange factor)
- TRMT9B (tRNA methyltransferase 9B (putative))
- VSTM4 (V-set and transmembrane domain containing 4)
- OTOS (otospiralin)
- TMEM233 (transmembrane protein 233)
- TPMT (thiopurine S-methyltransferase)
- SDC2 (syndecan 2)
- PAX8 (paired box 8)
- MESD (mesoderm development LRP chaperone)
- CLIP4 (CAP-Gly domain containing linker protein family member 4)
- IYD (iodotyrosine deiodinase)
- DTX4 (deltex E3 ubiquitin ligase 4)
- SLC27A6 (solute carrier family 27 member 6)
- CMTM4 (CKLF like MARVEL transmembrane domain containing 4)
- PPP1R14C (protein phosphatase 1 regulatory inhibitor subunit 14C)
- RAPGEF3 (Rap guanine nucleotide exchange factor 3)
- PEF1 (penta-EF-hand domain containing 1)
- FSCN2 (fascin actin-bundling protein 2, retinal)
- PDE1A (phosphodiesterase 1A)
- LMO3 (LIM domain only 3)
- LRRC2 (leucine rich repeat containing 2)
